noradrenergic neuron differentiation (GO:0003357)
Danio rerio, FishEnrichr library GO Biological Process GeneRIF

Set type: genes linked to the term through PubMed papers that mention both

Genes (10):
- dla (deltaA)
- lmx1bb (LIM homeobox transcription factor 1, beta b)
- shha (sonic hedgehog signaling molecule a)
- dld (deltaD)
- pitx3 (paired-like homeodomain 3)
- hand2 (heart and neural crest derivatives expressed 2)
- nr4a2b (nuclear receptor subfamily 4, group A, member 2b)
- fgf8a (fibroblast growth factor 8a)
- tfap2a (transcription factor AP-2 alpha)
- hdac1 (histone deacetylase 1)
